# raphe magnus nucleus

Organism: Mus musculus
Source: Alliance of Genome Resources curated wild-type expression
Aspect: anatomical structure

Genes expressed here (6):
- Abca2 (ATP-binding cassette, sub-family A member 2): (TS28, immunohistochemistry) PMID:22860215
- Gpr50 (G-protein-coupled receptor 50): (TS28, immunohistochemistry) PMID:22860215
- Hip1r (huntingtin interacting protein 1 related): (TS28, RNA in situ) PMID:24712472
- Ndn (necdin, MAGE family member): (TS27, immunohistochemistry) PMID:24039599
- Nos1 (nitric oxide synthase 1, neuronal): (TS27, immunohistochemistry) PMID:22262671
- Slc17a5 (solute carrier family 17 (anion/sugar transporter), member 5): (TS28, immunohistochemistry) PMID:16023578

Identifier: EMAPA:35720
Parent terms: is a brainstem nucleus; part of medulla oblongata
